Gene group: Calcium voltage-gated channel auxiliary beta subunits (CACNB)
Species: Homo sapiens
Database: HGNC gene groups
Description: Voltage-gated calcium channels (VGCCs), also known as voltage-dependent calcium channels (VDCCs), are a group of voltage-gated ion channels found in the membrane of excitable cells (e.g., muscle, glial cells, neurons, etc.) with a permeability to the calcium ion Ca2+. These channels are slightly permeable to sodium ions, so they are also called Ca2+-Na+ channels, but their permeability to calcium is about 1000-fold greater than to sodium under normal physiological conditions. At physiologic or resting membrane potential, VGCCs are normally closed. They are activated (i.e., opened) at depolarized membrane potentials and this is the source of the 'voltage-gated' epithet. The concentration of calcium (Ca2+ ions) is normally several thousand times higher outside the cell than inside. Activation of particular VGCCs allows a Ca2+ influx into the cell, which, depending on the cell type, results in activation of calcium-sensitive potassium channels, muscular contraction, excitation of neurons, up-regulation of gene expression, or release of hormones or neurotransmitters. VGCCs have been immunolocalized in the zona glomerulosa of normal and hyperplastic human adrenal, as well as in aldosterone-producing adenomas (APA), and in the latter T-type VGCCs correlated with plasma aldosterone levels of patients. Excessive activation of VGCCs is a major component of excitotoxicity, as severely elevated levels of intracellular calcium activates enzymes which, at high enough levels, can degrade essential cellular structures. References: PMID:16382099.
Identifier: HGNC group 1515
Parent terms: subgroup of Calcium voltage-gated channel subunits (CACN)

Members (4):
CACNB3, CACNB1, CACNB2, CACNB4
